LY364947
Homo sapiens, DSigDB

Evidence: kinase inhibitor profiling, MRC panel

Targets (4):
- RIPK2 (receptor interacting serine/threonine kinase 2): 7.0% of control activity at 10.00uM
- CSNK1D (casein kinase 1 delta): 11.0% of control activity at 10.00uM
- FLT1 (fms related receptor tyrosine kinase 1): 7.0% of control activity at 10.00uM
- ABL1 (ABL proto-oncogene 1, non-receptor tyrosine kinase): 14.0% of control activity at 10.00uM
